Pathway: Negative regulators of notch signaling pathway (NTCH-N)
Species: Drosophila melanogaster
Database: FlyBase signaling pathways
Identifier: FBgg0001063
Parent terms: subgroup of Notch signaling pathway (NTCH)

Members (36):
BobA, Cbl, crb, CycG, Dap160, dx, E(spl)m4-BFM, E(spl)m6-BFM, E(spl)malpha-BFM, Eps-15, fng, H, insb, insv, krz, l(2)gd1, l(2)gl, mir-1, mir-124, mir-8, msn, Ndfip, Nedd4, Nle, numb,
phyl, pigs, shams, spdo, Su(dx), Tom, Traf6, uif, Usp12-46, Uvrag, Xxylt
